Disease: gonadal disease
Species: Rattus norvegicus
Database: Alliance of Genome Resources disease annotations
Description: An endocrine system disease that is located in the gonads.
Identifier: DOID:2277
Synonyms: gonadal disorder; gonadal disorders
Parent terms: is a endocrine system disease
Child terms with annotated genes: ovarian disease (425); disorder of sexual development (116); hypogonadism (104); testicular disease (100); Precocious Puberty (4)
Further genes annotated only to more specific terms: 592
Evidence codes: IEA electronic annotation

Associated genes (2):
- Lgr4 (leucine-rich repeat-containing G protein-coupled receptor 4): implicated via orthology, IEA based on LGR4 (Hsa)
- Lhcgr (luteinizing hormone/choriogonadotropin receptor): implicated via orthology, IEA based on LHCGR (Hsa)
